PMC10293251-41408 2023 876 MOESM1 ESM.docx-0-ABL1 ABL1
Homo sapiens, Enrichr library Rummagene kinases

Study: PMC10293251
Set type: gene sets mined from supplementary tables of open-access papers
Resource: https://rummagene.com/

Genes (54):
SDHD, SMARCA1, ASXL1, CARD11, STAT3, JARID2, GTSE1, NUP93, H3C15, ERBB3, GNA11, MDM2, RAF1, CCT6B, EGFR, NOTCH2, PDGFRB, FHIT, CKS1B, U2AF1, BRIP1, APH1A, CDKN2B, BCOR, H3C14,
RNF43, FANCL, CTNNA1, DNMT3A, MAP2K2, INPP5D, H2AC8, CDC73, BAP1, NCSTN, SOCS3, PLCG2, CDKN2A, TAF1, FAF1, MTOR, MITF, H3C13, TRAF2, XPO1, FGF23, PBRM1, IGF1R, TAF1L, H2AC4,
PTEN, KDR, LEF1, FOXO3
